# pm2DL

Organism: Caenorhabditis elegans
Source: Alliance of Genome Resources curated wild-type expression

Pharyngeal muscle cell (nucleus).

Genes expressed here (1):
- ceh-2 (Homeobox protein ceh-2): (Nematoda Life Stage, in situ reporter) PMID:12810585; (Nematoda Life Stage, immunohistochemistry) PMID:12810585

Identifier: WBbt:0004332
Parent terms: is a pm2 precursor
